Organism: Homo sapiens
Source: ChEA3 tissue library, all tissues
Content: genes co-expressed with the factor in samples of this tissue

Co-expressed genes (300):
SLC28A2, SLC25A30, OR4F7P, RP11-269G24.8, BANF2, DEFB108B, GPR88, F2RL3, TJAP1, HMGB3P14, SIPA1L2, CTC-281F24.5, GJB4, YBX1P4, EEF1B2P7, ANO3, CICP22, CICP4, BTBD9, LRRC37A7P, ZP3RP, SLIT2, PTP4A2P2, SULF1, COPG2,
PGDP1, EFNB3, FOXC2, RP11-707M1.1, ADRA1A, SLC16A7, RPL7P41, RP11-331G2.6, PA2G4P1, PITHD1, KRT18P35, ISG20L2, HOOK3, LMO7DN, SPON1, INSC, WTIP, RP11-99A14.1, TAS2R4, USH2A, ZNF70, NPM1P48, C15orf40, RAD9B, CNN2P4,
NTN1, SLC25A3P1, P2RX4, MCC, LDLR, RBMS2P1, TGFB2, SPATA7, PCDHA9, RP11-133N21.7, CORIN, KPNA5, ID4, TRGV3, CSAG2, CYSLTR1, C11orf58, STARD9, CMC2, DRC8, HOXD1, MOK, RP11-421K23.1, EDNRB, GEMIN6,
DUX4L9, CNTNAP3, AGO3, OR51Q1, HSD17B13, SHCBP1L, NFYAP1, TRHR, PCDHB4, AP1B1P1, ATF6B, RP11-757G14.3, SMARCE1P2, GHR, DUXAP1, ZNF682, OLA1P2, SCAND2P, RP11-266I3.1, HAP1, BBS9, ADD3, NFS1, ALDH2, RASGRP3,
NPY2R, TMEM253, GSTA3, NBPF5P, SLC35E3, TRIM41, EPHA6, CCDC87, MEOX1, DLGAP2, RPS3P6, EMC3-AS1, TUBBP10, XPNPEP3, PEX26, RP11-347C18.4, BBOX1, IQUB, RP11-848G14.2, NUTM2B, RIBC1, PRB1, SEC23A, JAM3, AMN1,
DKK2, CCL16, RP11-235E17.2, ABCA9, RP11-187C18.4, SLC36A2, MTNR1A, PDLIM5, ZNF506, ZNF527, NPPC, ATP1B4, TDRD6, ZNF445, RP11-189G24.2, TBC1D29P, CIMIP2C, CRABP2, RP11-578F21.6, BMPR1B, GAPDHP29, ABHD11, AC002069.5, CDHR4, KCNV2,
ZNF556, PHEX, ZBTB25, SMAD2, RABGAP1, FBXO11, SLC5A8, IL33, RP11-849H4.2, TRAF3IP2, ADAMTSL1, PLEKHM3, TERF2, TAOK1, COL5A2, PTPN13, ENPP7P1, HNRNPA1P54, KLB, NPAS3, WWTR1, SOSTDC1, AC013470.6, PURG, KERA,
LAMB1, DCAF4L1, PRDM6, PLEKHG1, IDO2, RCN2, ADAMTS12, AC004837.3, STON1, IFT20, EFCAB10, KLKP1, RP11-368J22.2, SLC9A4, TENM4, TMTC2, SPO11, RAI14, PGM5P2, TNFRSF19, MEPE, RP11-18M17.1, BMPR2, NEBL, TBC1D8B,
DMP1, TYRO3, SFI1, HYDIN2, KATNAL1, SOST, CCN2, LGALS7, MPDZ, FAM27E2, PARVA, MTND4P30, AC073551.1, UACA, IBSP, RNF41, ALDH7A1, ZNF587, VPS54, TMEM231, CDRT15P1, AL138479.3, EGLN3, BCO2, FREM3,
TRAPPC8, SESN3, TLCD3B, NUTM2A, CALM2, AC240274.1, TUB, CAPN13, COL8A2, NCALD, NPHP3, IRGM, RP11-1305N21.3, CHAD, ODAD1, C2orf92, ZEB2P1, RERGL, AARS2, MEST, DNAH7, EEF1A1P21, CYP26B1, TECRL, ARSDP1,
VWA5B1, ZNF235, ZNF891, RDH5, ADGRV1, RP11-119D9.4, DMC1, SH3RF2, DOCK1, PRSS23, USP17L9P, DRC1, FNDC3B, PCDH7, ZNF713, RP3-401D24.1, ALPK2, CCDC141, KLHL31, OMD, CCNYL1, SYCP1, BNIP3P17, DYNLT5, NEDD9,
BSND, PPFIBP1, GTF2IRD2P1, PHB1P19, KCNMB1, SNRPCP4, LIFR, ZNF493, RWDD2A, PHACTR2, MED28P3, DCHS2, NTN4, ADNP, RET, ZNF19, RP11-989E6.13, TSNAXIP1, SERINC4, ZCCHC8, FBXW7, ZNF439, SORBS2, RFX3, CRIP3

Transcription factor: RARB (retinoic acid receptor beta)
